# mage3

Organism: Homo sapiens
Source: Harmonizome dataset GeneRIF Biological Term Annotations
Set type: biological term
Association: gene-biological term associations from literature-supported statements describing functions of genes
Measurement: association by literature curation

Genes (9):
TYR MLANA MAGEA1 MIA CSAG2 MAGEA3 BIRC5 TNFRSF17 PMEL
